# Il6st

Organism: Mus musculus
Source: miEAA, NPInter mature

microRNAs (12):
- mmu-miR-330-3p
- mmu-miR-467e-3p
- mmu-miR-370-3p
- mmu-miR-183-3p
- mmu-miR-1949
- mmu-miR-29b-1-5p
- mmu-miR-455-3p
- mmu-miR-669m-3p
- mmu-miR-450b-3p
- mmu-miR-467b-3p
- mmu-miR-467d-3p
- mmu-miR-467a-3p
